# Dlst

Organism: Mus musculus
Source: miEAA, NPInter mature

microRNAs (7):
mmu-miR-222-3p, mmu-miR-673-3p, mmu-miR-1928, mmu-miR-1958, mmu-miR-323-3p, mmu-miR-221-3p, mmu-miR-224-5p
